Organism: Sus scrofa
Source: Gene Ontology annotations
Aspect: biological process
Evidence codes: IEA electronic annotation

Genes annotated directly (2):
- TWIST1 (twist family bHLH transcription factor 1): involved in, IEA
- SIRT2 (sirtuin 2): involved in, IEA

Further genes annotated to more specific terms (2):
- FGF3 (fibroblast growth factor 3)
- TGFB1 (transforming growth factor beta 1)

GO term: negative regulation of striated muscle tissue development
Any process that stops, prevents, or reduces the frequency, rate or extent of striated muscle development.
Identifier: GO:0045843
Synonyms: down regulation of striated muscle development; down-regulation of striated muscle development; downregulation of striated muscle development
Parent terms: is a regulation of striated muscle tissue development; is a negative regulation of muscle organ development; is a negative regulation of muscle tissue development
Regulates: negatively regulates striated muscle tissue development
Child terms with annotated genes: negative regulation of skeletal muscle tissue development (1); negative regulation of cardiac muscle tissue development (1)
